Organism: Homo sapiens
Source: KEA3, STRING.bind library
Content: physical partners from STRING

Interacting proteins (17):
- RRP1 (ribosomal RNA processing 1)
- KRR1 (KRR1 small subunit processome component)
- CASP10 (caspase 10)
- RIOK1 (RIO kinase 1)
- LTV1 (LTV1 ribosome biogenesis factor)
- UTP20 (UTP20 small subunit processome component)
- PNO1 (partner of NOB1 homolog)
- RPS3 (ribosomal protein S3)
- RPS16 (ribosomal protein S16)
- NOC4L (nucleolar complex associated 4 homolog)
- RIOK2 (RIO kinase 2)
- NOB1 (NIN1 (RPN12) binding protein 1 homolog)
- RPS21 (ribosomal protein S21)
- TSR1 (TSR1 ribosome maturation factor)
- RRP1B (ribosomal RNA processing 1B)
- BYSL (bystin like)
- NOP14 (NOP14 nucleolar protein)

Kinase: RIOK3 (RIO kinase 3)
